# guanyl-nucleotide exchange factor activity

Organism: Candida parapsilosis CDC317
Source: Gene Ontology annotations
Aspect: molecular function
Evidence codes: IEA electronic annotation

Stimulates the exchange of GDP to GTP on a signaling GTPase, changing its conformation to its active form. Guanine nucleotide exchange factors (GEFs) act by stimulating the release of guanosine diphosphate (GDP) to allow binding of guanosine triphosphate (GTP), which is more abundant in the cell under normal cellular physiological conditions.

Genes annotated directly: enables, IEA (6):
- BEM2 (Bem2p)
- CPAR2_406200 (uncharacterized protein)
- DCK1 (guanine nucleotide exchange factor DCK1)
- LTE1 (mitotic regulator)
- PFY1 (profilin)
- SEC12 (Sec12p)

Identifier: GO:0005085
Synonyms: GDP-dissociation stimulator activity; GDS; GEF; guanyl-nucleotide release factor activity; guanyl-nucleotide releasing factor; Rho guanine nucleotide exchange factor
Parent terms: is a GTPase regulator activity
